Organism: Drosophila melanogaster
Source: Gene Ontology annotations
Aspect: biological process
Further genes annotated only to more specific terms: 673
Evidence codes: IBA biological aspect of ancestor; IEA electronic annotation; IMP mutant phenotype

Genes annotated directly (7):
- btl (breathless): involved in, IEA
- Cdc42 (Cell division cycle 42): involved in, IMP PMID:36224221
- htl (heartless): involved in, IEA
- Kif3C (Kinesin family member 3C): involved in, IBA
- Pak3 (Pak3): involved in, IMP PMID:36224221
- Rho1 (Rho1): involved in, IMP PMID:36224221
- RhoGAP100F (Rho GTPase activating protein at 100F): involved in, IBA

GO term: cell projection organization
A process that is carried out at the cellular level which results in the assembly, arrangement of constituent parts, or disassembly of a prolongation or process extending from a cell, e.g. a flagellum or axon.
Identifier: GO:0030030
Synonyms: cell projection organisation
Parent terms: is a cellular component organization
Child terms with annotated genes: cell projection assembly (199); cell projection morphogenesis (408); plasma membrane bounded cell projection organization (676)
